# telomerase RNA localization to Cajal body (GO:0090671)

Organism: Homo sapiens
Source: miEAA, GO Annotations indirect mature

microRNAs (3):
hsa-miR-106b-3p, hsa-miR-124-3p, hsa-miR-455-3p
